Relations of Homo sapiens HTRA4 in curated interaction databases, through Pathway Commons

HTRA4 interacts with ACTB (BioGRID) [PMID 31470122]; ACTN4 (IntAct/BioGRID) [PMID 31470122]; ACTR3 (IntAct/BioGRID) [PMID 31470122]; ADAR (IntAct/BioGRID) [PMID 31470122]; ADK (IntAct/BioGRID) [PMID 31470122]; AK1 (IntAct/BioGRID) [PMID 31470122]; ANXA11 (IntAct/BioGRID) [PMID 31470122]; ANXA7 (IntAct/BioGRID) [PMID 31470122]; API5 (IntAct/BioGRID) [PMID 31470122]; ARPC2 (IntAct/BioGRID) [PMID 31470122]; ARPC5 (IntAct/BioGRID) [PMID 31470122]; ATOX1 (IntAct/BioGRID) [PMID 31470122]; AXIN1 (IntAct/BioGRID) [PMID 31470122]; BCAR1 (BioGRID) [PMID 33001583]; CALM1 (BioGRID) [PMID 31470122]; CALM2 (IntAct/BioGRID) [PMID 31470122]; CALM3 (BioGRID) [PMID 31470122]; CAPN1 (IntAct/BioGRID) [PMID 31470122]; CAPN2 (IntAct/BioGRID) [PMID 31470122]; CAPS (IntAct/BioGRID) [PMID 31470122]; CASP7 (IntAct/BioGRID) [PMID 31470122]; CASP9 (IntAct/BioGRID) [PMID 31470122]; CBL (IntAct/BioGRID) [PMID 31470122]; CBLL1 (IntAct/BioGRID) [PMID 31470122]; CBX4 (IntAct/BioGRID) [PMID 31470122].
HTRA4 interacts with CCNT2 (IntAct/BioGRID) [PMID 31470122]; CCT7 (IntAct/BioGRID) [PMID 31470122]; CDC73 (IntAct/BioGRID) [PMID 31470122]; CDH5 (IntAct) [PMID 30638949]; CDK1 (IntAct/BioGRID) [PMID 31470122]; CDK11A (IntAct/BioGRID) [PMID 31470122]; CDK12 (IntAct/BioGRID) [PMID 31470122]; CDK9 (IntAct/BioGRID) [PMID 31470122]; CFB (IntAct/BioGRID) [PMID 31470122]; CIR1 (IntAct/BioGRID) [PMID 31470122]; CLPB (IntAct) [PMID 31036715, 31470122]; CLTC (IntAct/BioGRID) [PMID 31470122]; COBL (IntAct/BioGRID) [PMID 31470122]; COX6B1 (IntAct/BioGRID) [PMID 31470122]; CPNE3 (IntAct/BioGRID) [PMID 31470122]; CPPED1 (IntAct/BioGRID) [PMID 31470122]; CPSF4 (IntAct/BioGRID) [PMID 28514442, 33961781]; CYB5A (IntAct/BioGRID) [PMID 31470122]; DAP (IntAct/BioGRID) [PMID 31470122]; DDX19A (IntAct/BioGRID) [PMID 31470122]; DDX39B (IntAct/BioGRID) [PMID 31470122]; DIABLO (IntAct/BioGRID) [PMID 31470122]; DNAJC10 (IntAct/BioGRID) [PMID 31470122]; DNAJC3 (IntAct/BioGRID) [PMID 31470122]; DNAJC8 (IntAct/BioGRID) [PMID 31470122].
HTRA4 interacts with DYRK1A (IntAct/BioGRID) [PMID 31470122]; EIF2A (IntAct/BioGRID) [PMID 31470122]; EIF2B5 (IntAct/BioGRID) [PMID 31470122]; EIF3E (IntAct/BioGRID) [PMID 31470122]; EIF3L (IntAct/BioGRID) [PMID 31470122]; EIF4A3 (IntAct/BioGRID) [PMID 31470122]; EIF4E2 (IntAct/BioGRID) [PMID 28514442]; EIF4G2 (IntAct/BioGRID) [PMID 31470122]; EIF6 (IntAct/BioGRID) [PMID 31470122]; ERAL1 (IntAct/BioGRID) [PMID 31470122]; FBL (IntAct/BioGRID) [PMID 31470122]; FXR1 (IntAct/BioGRID) [PMID 31470122]; GCM1 (IntAct) [PMID 22778138, 26899996]; GFM1 (IntAct/BioGRID) [PMID 31470122]; GLRX (IntAct/BioGRID) [PMID 31470122]; GOLPH3 (IntAct/BioGRID) [PMID 31470122]; GTF2A1 (IntAct/BioGRID) [PMID 31470122]; GTF2IRD1 (BioGRID) [PMID 26275350]; GTF3C4 (IntAct/BioGRID) [PMID 31470122]; HMGB2 (IntAct/BioGRID) [PMID 31470122]; HMGB3 (IntAct/BioGRID) [PMID 31470122]; HNRNPA1L2 (IntAct/BioGRID) [PMID 31470122]; HNRNPA3 (IntAct/BioGRID) [PMID 31470122]; HNRNPAB (IntAct/BioGRID) [PMID 31470122]; HNRNPH2 (IntAct/BioGRID) [PMID 31470122].
HTRA4 interacts with HNRNPH3 (IntAct/BioGRID) [PMID 31470122]; HTRA1 (IntAct) [PMID 25002585]; HTRA3 (IntAct) [PMID 25002585]; HYOU1 (IntAct/BioGRID) [PMID 31470122]; INIP (IntAct/BioGRID) [PMID 31470122]; IPO5 (IntAct/BioGRID) [PMID 31470122]; IPO7 (IntAct/BioGRID) [PMID 31470122]; KDR (IntAct) [PMID 30601675]; KIFC1 (IntAct/BioGRID) [PMID 31470122]; LONP1 (IntAct/BioGRID) [PMID 31470122]; LTA4H (IntAct/BioGRID) [PMID 31470122]; MAPK3 (IntAct/BioGRID) [PMID 31470122]; MARK2 (IntAct/BioGRID) [PMID 31470122]; MCM4 (IntAct/BioGRID) [PMID 31470122]; MCM6 (IntAct/BioGRID) [PMID 31470122]; MCTS1 (IntAct/BioGRID) [PMID 31470122]; METTL17 (IntAct/BioGRID) [PMID 31470122]; MRM2 (IntAct/BioGRID) [PMID 31470122]; MRPL49 (IntAct/BioGRID) [PMID 31470122]; MRPL9 (IntAct/BioGRID) [PMID 31470122]; MRPS22 (IntAct/BioGRID) [PMID 31470122]; MRPS9 (IntAct/BioGRID) [PMID 31470122]; MT-CO2 (IntAct/BioGRID) [PMID 31470122]; MTPN (IntAct/BioGRID) [PMID 31470122]; MYH14 (IntAct/BioGRID) [PMID 31470122].
HTRA4 interacts with MYH9 (IntAct/BioGRID) [PMID 31470122]; NDRG1 (IntAct/BioGRID) [PMID 31470122]; NIBAN2 (IntAct/BioGRID) [PMID 31470122]; NSRP1 (IntAct/BioGRID) [PMID 31470122]; NTHL1 (IntAct/BioGRID) [PMID 31470122]; NUP153 (IntAct/BioGRID) [PMID 31470122]; OTUD4 (IntAct/BioGRID) [PMID 28514442, 33961781]; OXSR1 (IntAct/BioGRID) [PMID 31470122]; PABPC3 (IntAct/BioGRID) [PMID 31470122]; PAK4 (IntAct/BioGRID) [PMID 31470122]; PARP2 (IntAct/BioGRID) [PMID 31470122]; PDCD10 (IntAct/BioGRID) [PMID 31470122]; PDCD5 (IntAct/BioGRID) [PMID 31470122]; PDCD6 (IntAct/BioGRID) [PMID 31470122]; PELO (IntAct/BioGRID) [PMID 31470122]; PIAS1 (IntAct/BioGRID) [PMID 31470122]; PLRG1 (IntAct/BioGRID) [PMID 31470122]; PPIL4 (IntAct/BioGRID) [PMID 31470122]; PPP1CA (IntAct/BioGRID) [PMID 31470122]; PPP1CB (IntAct/BioGRID) [PMID 31470122]; PPP1CC (IntAct/BioGRID) [PMID 31470122]; PPP1R10 (IntAct/BioGRID) [PMID 31470122]; PPP2CA (IntAct/BioGRID) [PMID 31470122]; PPP2R1A (IntAct/BioGRID) [PMID 31470122]; PRP4K (IntAct/BioGRID) [PMID 31470122].
HTRA4 interacts with PSMA6 (IntAct/BioGRID) [PMID 31470122]; PSMB3 (IntAct/BioGRID) [PMID 31470122]; PSMB4 (IntAct/BioGRID) [PMID 31470122]; PSMC1 (IntAct/BioGRID) [PMID 31470122]; PSMC5 (IntAct/BioGRID) [PMID 31470122]; PSMD12 (IntAct/BioGRID) [PMID 31470122]; PSMD13 (IntAct/BioGRID) [PMID 31470122]; RAB5C (IntAct/BioGRID) [PMID 31470122]; RAB7A (IntAct/BioGRID) [PMID 31470122]; RANBP2 (IntAct/BioGRID) [PMID 31470122]; RBM28 (IntAct/BioGRID) [PMID 31470122]; RBMS1 (IntAct/BioGRID) [PMID 28514442]; RBPMS (IntAct/BioGRID) [PMID 28514442, 33961781]; RCC2 (IntAct/BioGRID) [PMID 31470122]; RMDN1 (IntAct/BioGRID) [PMID 31470122]; RNF114 (IntAct/BioGRID) [PMID 31470122]; RNF169 (IntAct/BioGRID) [PMID 31470122]; RPL10A (IntAct/BioGRID) [PMID 31470122]; RPL12 (IntAct/BioGRID) [PMID 31470122]; RPL18A (IntAct/BioGRID) [PMID 31470122]; RPL21 (IntAct/BioGRID) [PMID 31470122]; RPL29 (IntAct/BioGRID) [PMID 31470122]; RPL35A (IntAct/BioGRID) [PMID 31470122]; RPL5 (IntAct/BioGRID) [PMID 31470122]; RPSA (BioGRID) [PMID 33961781].
HTRA4 interacts with S100A13 (IntAct/BioGRID) [PMID 31470122]; S100A14 (IntAct/BioGRID) [PMID 31470122]; S100A16 (IntAct/BioGRID) [PMID 31470122]; S100A4 (IntAct/BioGRID) [PMID 31470122]; S100A6 (IntAct/BioGRID) [PMID 31470122]; S100A7 (IntAct/BioGRID) [PMID 31470122]; S100A7A (IntAct/BioGRID) [PMID 31470122]; S100A9 (IntAct/BioGRID) [PMID 31470122]; S100P (IntAct/BioGRID) [PMID 31470122]; SELENOF (IntAct/BioGRID) [PMID 31470122]; SELENOH (IntAct/BioGRID) [PMID 31470122]; SELENOM (IntAct/BioGRID) [PMID 31470122]; SEPTIN6 (IntAct/BioGRID) [PMID 31470122]; SF3B3 (IntAct/BioGRID) [PMID 31470122]; SF3B4 (IntAct/BioGRID) [PMID 31470122]; SNRNP200 (IntAct/BioGRID) [PMID 31470122]; SPAST (IntAct/BioGRID) [PMID 31470122]; TACO1 (IntAct/BioGRID) [PMID 31470122]; TAF2 (IntAct/BioGRID) [PMID 31470122]; TAOK1 (IntAct/BioGRID) [PMID 31470122]; TCP1 (IntAct/BioGRID) [PMID 31470122]; TGFB3 (IntAct/BioGRID) [PMID 31470122]; TMSB10 (IntAct/BioGRID) [PMID 31470122]; TP53 (IntAct/BioGRID) [PMID 31470122]; TPD52 (IntAct/BioGRID) [PMID 31470122].
HTRA4 interacts with TPD52L2 (IntAct/BioGRID) [PMID 31470122]; TPM1 (IntAct/BioGRID) [PMID 31470122]; TPM3 (IntAct/BioGRID) [PMID 31470122]; TTC28 (IntAct/BioGRID) [PMID 28514442, 33961781]; TUBA1B (IntAct/BioGRID) [PMID 31470122]; TUBB (IntAct/BioGRID) [PMID 31470122]; TXNL1 (IntAct/BioGRID) [PMID 31470122]; UBE2N (IntAct/BioGRID) [PMID 31470122]; USP39 (IntAct/BioGRID) [PMID 31470122]; VCL (IntAct/BioGRID) [PMID 31470122]; WDCP (IntAct/BioGRID) [PMID 28514442, 33961781]; WDR26 (IntAct/BioGRID) [PMID 28514442, 33961781]; XIAP (IntAct/BioGRID) [PMID 31036715, 31470122]; ZC3H4 (IntAct/BioGRID) [PMID 28514442]; ZNF444 (IntAct/BioGRID) [PMID 31470122].